# GOMF_HISTONE_READER_ACTIVITY

Organism: Mus musculus
Source: MSigDB 2026.2.Mm, GO molecular function

histone reader activity

Members (128):
Atad2b, Atrx, Baz2a, Brd1, Brd2, Brd3, Brd4, Brd7, Brd9, Brdt, Brpf1, Brpf3, Cbx1, Cbx2, Cbx3, Cbx4, Cbx5, Cbx7, Cbx8, Ccdc38, Cdyl, Cdyl2, Chd1, Chd1l, Chd5,
Chd8, Cxxc1, Dnajc2, Dnmt1, Dpf2, Dppa3, Ep300, Fgf2, Fmr1, Gm20815, Gm20821, Gm20825, Gm20830, Gm20834, Gm20873, Gm20914, Gm20918, Gm21118, Gm21310, Gm21719, Gm21812, Gm21854, Gm28171, H1f2, Hdgfl2,
Hltf, Il6, Ing1, Ing2, Ing3, Ing4, Ing5, Jade1, Jade2, Jade3, Jarid2, Kdm4a, Kmt2e, L3mbtl1, L3mbtl2, Lrwd1, Mbtd1, Mdc1, Mecp2, Mllt10, Mllt3, Morc3, Morc4, Mphosph8, Msh6,
Msl3, Msl3l2, Mtf2, Ncapg2, Phf1, Phf13, Phf14, Phf19, Phf2, Phf8, Phip, Pih1d1, Pou5f1, Pwp1, Pwwp2a, Pygo1, Rag2, Rnf169, Setdb1, Sgf29, Spin1, Spin2c, Spin2d, Spin2e, Spin2f,
Spin2g, Spin4, Ssty1, Stk38, Suv39h1, Suv39h2, Suz12, Taf1, Taf3, Taf7, Tdrd3, Thap7, Tnf, Tnrc18, Tonsl, Trim24, Trp53bp1, Ttll12, Uhrf1, Uimc1, Usp15, Wdr5, Yeats2, Yeats4, Zcwpw1,
Zcwpw2, Zmynd11, Zmynd8

Exact source: GO:0140566
